Organism: Mus musculus
Source: Gene Ontology annotations
Aspect: biological process
Evidence codes: IDA direct assay; IEA electronic annotation; IGI genetic interaction; IMP mutant phenotype; ISO sequence orthology; ISS sequence or structural similarity; TAS traceable author statement

Genes annotated directly (16):
- Abcc6 (ATP-binding cassette, sub-family C member 6): involved in, IMP (occurs in plasma) PMID:28652107; IDA (occurs in plasma) PMID:28701330; IMP (occurs in plasma) PMID:28701330; IEA; 1 more
- Alpl (alkaline phosphatase, liver/bone/kidney): involved in, IGI with Alpl (part of bone mineralization; occurs in osteoblast) PMID:12082181; IGI with Enpp1 (part of bone mineralization; occurs in osteoblast) PMID:12082181; IMP (part of bone mineralization; occurs in osteoblast) PMID:12082181; IDA PMID:21490328; 1 more
- Ank (progressive ankylosis): involved in, IMP (part of bone mineralization; part of calcium ion homeostasis; occurs in extracellular region) PMID:12817751
- Enpp1 (ectonucleotide pyrophosphatase/phosphodiesterase 1): involved in, IGI with Alpl (part of bone mineralization; occurs in osteoblast) PMID:12082181; IGI with Enpp1 (part of bone mineralization; occurs in osteoblast) PMID:12082181; IMP (part of bone mineralization; occurs in osteoblast) PMID:12082181; IMP (part of bone mineralization; part of calcium ion homeostasis; occurs in extracellular region) PMID:12817751; 11 more
- Enpp3 (ectonucleotide pyrophosphatase/phosphodiesterase 3): involved in, IDA PMID:21490328; IEA
- Fgf23 (fibroblast growth factor 23): involved in, IEA; ISO
- Fgfr4 (fibroblast growth factor receptor 4): involved in, IMP PMID:21561999
- Pth (parathyroid hormone): involved in, IMP (occurs in serum) PMID:19968565
- Pthlh (parathyroid hormone-like peptide): involved in, TAS (occurs in serum) PMID:19968565
- Sfrp4 (secreted frizzled-related protein 4): involved in, IEA; ISO
- Slc17a6: involved in, IDA PMID:33440152; ISS; ISO
- Slc17a7: involved in, IDA PMID:33440152; ISO
- Slc17a8: involved in, ISS; IEA; ISO
- Slc34a1: involved in, IDA PMID:35428804; ISO
- Tmem174 (transmembrane protein 174): involved in, IMP PMID:35428804; IMP PMID:35459732
- Umod (uromodulin): acts upstream of or within, IMP PMID:20591941

Further genes annotated to more specific terms (6):
Gcm2, Nherf1, Slc34a2, Slc34a3, Spp1, Xpr1

GO term: phosphate ion homeostasis
Any process involved in the maintenance of an internal steady state of phosphate ions within an organism or cell.
Identifier: GO:0055062
Synonyms: Pi homeostasis
Parent terms: is a inorganic ion homeostasis
Child terms with annotated genes: intracellular phosphate ion homeostasis (11)
